GO term: GABA receptor activity
Species: Dictyostelium discoideum
Database: Gene Ontology annotations
Description: Combining with gamma-aminobutyric acid (GABA), and transmitting the signal from one side of the membrane to the other to initiate a change in cell activity. (GABA, 4-aminobutyrate) is an amino acid which acts as a neurotransmitter in some organisms.
Identifier: GO:0016917
Synonyms: 4-aminobutanoate receptor activity; 4-aminobutyrate receptor activity; GABA binding; gamma-aminobutyrate binding; gamma-aminobutyric acid binding; gamma-aminobutyric acid receptor activity
Parent terms: is a transmembrane signaling receptor activity
Child terms with annotated genes: G protein-coupled GABA receptor activity (5)
Aspect: molecular function
Evidence codes: IMP mutant phenotype

Genes annotated directly (1):
- grlB (G-protein-coupled receptor family 3 protein 2): enables, IMP PMID:23548898

Further genes annotated to more specific terms (5):
- DDB_G0269620 (hypothetical protein)
- grlE (G-protein-coupled receptor family 3 protein 5)
- grlP (G-protein-coupled receptor family 3 protein 15)
- grlQ
- grlR (G-protein-coupled receptor family 3 protein 17)
